Organism: Homo sapiens
Source: Harmonizome dataset HMDB Metabolites of Enzymes
Set type: metabolite
Association: protein-metabolite associations by manual literature curation
Measurement: association by literature curation

Genes (34):
- APOA1 (apolipoprotein A1)
- APOA4 (apolipoprotein A4)
- APOA5 (apolipoprotein A5)
- APOB (apolipoprotein B)
- APOC3 (apolipoprotein C3)
- APOE (apolipoprotein E)
- CD36 (CD36 molecule (CD36 blood group))
- CEL (carboxyl ester lipase)
- CES1 (carboxylesterase 1)
- CETP (cholesteryl ester transfer protein)
- CPT1A (carnitine palmitoyltransferase 1A)
- CPT1B (carnitine palmitoyltransferase 1B)
- CPT2 (carnitine palmitoyltransferase 2)
- DGAT1 (diacylglycerol O-acyltransferase 1)
- DGAT2 (diacylglycerol O-acyltransferase 2)
- LIPA (lipase A, lysosomal acid type)
- LIPC (lipase C, hepatic type)
- LIPE (lipase E, hormone sensitive type)
- LIPF (lipase F, gastric type)
- LIPG (lipase G, endothelial type)
- LPL (lipoprotein lipase)
- MGLL (monoglyceride lipase)
- MOGAT1 (monoacylglycerol O-acyltransferase 1)
- MOGAT2 (monoacylglycerol O-acyltransferase 2)
- MOGAT3 (monoacylglycerol O-acyltransferase 3)
- MTTP (microsomal triglyceride transfer protein)
- P4HB (prolyl 4-hydroxylase subunit beta)
- PLB1 (phospholipase B1)
- PNLIP (pancreatic lipase)
- PNLIPRP1 (pancreatic lipase related protein 1)
- PNLIPRP2 (pancreatic lipase related protein 2 (gene/pseudogene))
- PNPLA3 (patatin like domain 3, 1-acylglycerol-3-phosphate O-acyltransferase)
- PNPLA4 (patatin like domain 4, phospholipase and triacylglycerol lipase)
- SLC27A1 (solute carrier family 27 member 1)

Gene list: TG(14:1(9Z)/22:5(7Z,10Z,13Z,16Z,19Z)/18:4(6Z,9Z,12Z,15Z))
Link: http://www.hmdb.ca/metabolites/HMDB48362
